HP_NODULAR_GOITER
Homo sapiens, MSigDB 2026.2.Hs, Human Phenotype Ontology

Nodular goiter. Enlargement of the thyroid gland related to one or more nodules in the thyroid gland. [https://orcid.org/0000-0002-0736-9199]

Exact source: HP:0005994

Members (15):
- AIP (AHR interacting HSP90 co-chaperone)
- ALMS1 (ALMS1 centrosome and basal body associated protein)
- DICER1 (dicer 1, ribonuclease III)
- FOXE1 (forkhead box E1)
- GPR101 (G protein-coupled receptor 101)
- HABP2 (hyaluronan binding protein 2)
- KEAP1 (kelch like ECH associated protein 1)
- MAD1L1 (mitotic arrest deficient 1 like 1)
- MINPP1 (multiple inositol-polyphosphate phosphatase 1)
- MMP14 (matrix metallopeptidase 14)
- MMP2 (matrix metallopeptidase 2)
- NKX2-1 (NK2 homeobox 1)
- RET (ret proto-oncogene)
- SASH1 (SAM and SH3 domain containing 1)
- TG (thyroglobulin)
